Oromandibular dystonia
Homo sapiens, Human Phenotype Ontology gene annotations

A kind of focal dystonia characterized by forceful contractions of the face, jaw, and/or tongue causing difficulty in opening and closing the mouth and often affecting chewing and speech.

Identifier: HP:0012048
Synonyms: Cranial dystonia
Parent terms: is a Craniofacial dystonia

Genes with this phenotype in their diseases (30):
- ALS2 (alsin Rho guanine nucleotide exchange factor ALS2): Juvenile amyotrophic lateral sclerosis (ORPHA:300605, occasional)
- ANO3 (anoctamin 3): dystonia 24 (OMIM:615034, 2/8); Cranio-cervical dystonia with laryngeal and upper-limb involvement (ORPHA:420485, occasional)
- ATN1 (atrophin 1): Dentatorubral pallidoluysian atrophy (ORPHA:101, occasional)
- ATP13A2 (ATPase cation transporting 13A2): Juvenile amyotrophic lateral sclerosis (ORPHA:300605, occasional)
- C19orf12 (chromosome 19 open reading frame 12): neurodegeneration with brain iron accumulation 4 (OMIM:614298, 10/24)
- COASY (Coenzyme A synthase): COASY protein-associated neurodegeneration (ORPHA:397725, very frequent); neurodegeneration with brain iron accumulation 6 (OMIM:615643, 1/2)
- COL6A3 (collagen type VI alpha 3 chain): dystonia 27 (OMIM:616411, 3/5); Primary dystonia, DYT27 type (ORPHA:464440, very frequent)
- ERLIN1 (ER lipid raft associated 1): Juvenile amyotrophic lateral sclerosis (ORPHA:300605, occasional)
- FUS (FUS DNA/RNA binding protein): Juvenile amyotrophic lateral sclerosis (ORPHA:300605, occasional)
- GNE (glucosamine (UDP-N-acetyl)-2-epimerase/N-acetylmannosamine kinase): Juvenile amyotrophic lateral sclerosis (ORPHA:300605, occasional)
- KMT2B (lysine methyltransferase 2B): Dystonia 28 (ORPHA:589618, occasional); dystonia 28, childhood-onset (OMIM:617284)
- PANK2 (pantothenate kinase 2): Atypical pantothenate kinase-associated neurodegeneration (ORPHA:216873, occasional)
- SIGMAR1 (sigma receptor chaperone 1): Juvenile amyotrophic lateral sclerosis (ORPHA:300605, occasional)
- SLC39A14 (solute carrier family 39 member 14): hypermanganesemia with dystonia 2 (OMIM:617013, 3/9); Dystonia-parkinsonism-hypermanganesemia syndrome (ORPHA:521406, frequent)
- SLC6A3 (solute carrier family 6 member 3): classic dopamine transporter deficiency syndrome (OMIM:613135, 11/11)
- SORD (sorbitol dehydrogenase): Juvenile amyotrophic lateral sclerosis (ORPHA:300605, occasional)
- SPG11 (SPG11 vesicle trafficking associated, spatacsin): Juvenile amyotrophic lateral sclerosis (ORPHA:300605, occasional)
- SPTLC1 (serine palmitoyltransferase long chain base subunit 1): Juvenile amyotrophic lateral sclerosis (ORPHA:300605, occasional)
- SPTLC2 (serine palmitoyltransferase long chain base subunit 2): Juvenile amyotrophic lateral sclerosis (ORPHA:300605, occasional)
- SYNE1 (spectrin repeat containing nuclear envelope protein 1): Juvenile amyotrophic lateral sclerosis (ORPHA:300605, occasional)
- TARDBP (TAR DNA binding protein): Juvenile amyotrophic lateral sclerosis (ORPHA:300605, occasional)
- THAP1 (THAP domain containing 1): torsion dystonia 6 (OMIM:602629, 14/29)
- TIMM8A (translocase of inner mitochondrial membrane 8A): Mohr-Tranebjaerg syndrome (ORPHA:52368, frequent)
- TOR1A (torsin family 1 member A): early-onset generalized limb-onset dystonia (OMIM:128100, 1/1)
- TRMT2B (tRNA methyltransferase 2B): Juvenile amyotrophic lateral sclerosis (ORPHA:300605, occasional)
- TSPOAP1 (TSPO associated protein 1): dystonia 22, juvenile-onset (OMIM:620453, 3/3)
- UBAP2L (ubiquitin associated protein 2 like): neurodevelopmental disorder with impaired language, behavioral abnormalities, and dysmorphic facies (OMIM:620494, 2/2)
- UBQLN2 (ubiquilin 2): Juvenile amyotrophic lateral sclerosis (ORPHA:300605, occasional)
- VPS13A (vacuolar protein sorting 13 homolog A): Choreoacanthocytosis (ORPHA:2388, occasional)
- VPS16 (VPS16 core subunit of CORVET and HOPS complexes): dystonia 30 (OMIM:619291, 3/19)

Genes in whose patients this phenotype was looked for and not seen (1):
- BORCS8 (BLOC-1 related complex subunit 8): neurodegeneration, infantile-onset, with optic atrophy and brain abnormalities (OMIM:620987, 0/1)
